# [2Fe-2S] cluster assembly

Organism: Candida parapsilosis CDC317
Source: Gene Ontology annotations
Aspect: biological process
Evidence codes: IEA electronic annotation

The incorporation of two iron atoms and two sulfur atoms into an iron-sulfur cluster.

Genes annotated directly (3):
- CPAR2_208780 (monothiol glutaredoxin): acts upstream of or within, IEA
- CPAR2_213490 (J-type chaperone): acts upstream of or within, IEA
- ISU1 (iron-binding protein): acts upstream of or within, IEA

Identifier: GO:0044571
Synonyms: 2Fe-2S cluster assembly
Parent terms: is a iron-sulfur cluster assembly
